Organism: Homo sapiens
Source: Harmonizome dataset HMDB Metabolites of Enzymes
Set type: metabolite
Association: protein-metabolite associations by manual literature curation
Measurement: association by literature curation

Genes (77):
- LRAT (lecithin retinol acyltransferase)
- PEMT (phosphatidylethanolamine N-methyltransferase)
- PLSCR4 (phospholipid scramblase 4)
- PLA2G4E (phospholipase A2 group IVE)
- APOA5 (apolipoprotein A5)
- PEBP4 (phosphatidylethanolamine binding protein 4)
- PLSCR5 (phospholipid scramblase family member 5)
- PITPNM2 (phosphatidylinositol transfer protein membrane associated 2)
- LPCAT2 (lysophosphatidylcholine acyltransferase 2)
- PLA2G6 (phospholipase A2 group VI)
- ATP11B (ATPase phospholipid transporting 11B (putative))
- LPCAT3 (lysophosphatidylcholine acyltransferase 3)
- SCGB1A1 (secretoglobin family 1A member 1)
- ATP11C (ATPase phospholipid transporting 11C (ATP11C blood group))
- CHKA (choline kinase alpha)
- SGMS2 (sphingomyelin synthase 2)
- PLA2G12B (phospholipase A2 group XIIB)
- PLA2G2E (phospholipase A2 group IIE)
- PLA2G1B (phospholipase A2 group IB)
- BDH1 (3-hydroxybutyrate dehydrogenase 1)
- PLA2G4C (phospholipase A2 group IVC)
- PLA2G15 (phospholipase A2 group XV)
- PLA2G3 (phospholipase A2 group III)
- PEBP1 (phosphatidylethanolamine binding protein 1)
- ATP9A (ATPase phospholipid transporting 9A)
- PLD1 (phospholipase D1)
- PLA2G12A (phospholipase A2 group XIIA)
- ATP8A2 (ATPase phospholipid transporting 8A2)
- PLA2G2D (phospholipase A2 group IID)
- SGMS1 (sphingomyelin synthase 1)
- PLSCR3 (phospholipid scramblase 3)
- PLD3 (phospholipase D family member 3)
- ARFGAP1 (ARF GTPase activating protein 1)
- LCAT (lecithin-cholesterol acyltransferase)
- PLA2G4B (phospholipase A2 group IVB)
- LPCAT1 (lysophosphatidylcholine acyltransferase 1)
- LYPLA2 (lysophospholipase 2)
- ATP10A (ATPase phospholipid transporting 10A (putative))
- PLD2 (phospholipase D2)
- PCTP (phosphatidylcholine transfer protein)
- ATP10B (ATPase phospholipid transporting 10B (putative))
- PLSCR1 (phospholipid scramblase 1)
- ATP8B3 (ATPase phospholipid transporting 8B3)
- PLB1 (phospholipase B1)
- PLD4 (phospholipase D family member 4)
- ATP11A (ATPase phospholipid transporting 11A)
- ATP8A1 (ATPase phospholipid transporting 8A1)
- PITPNM3 (PITPNM family member 3)
- MOGAT2 (monoacylglycerol O-acyltransferase 2)
- PLSCR2 (phospholipid scramblase 2)
- PLA2G2C (phospholipase A2 group IIC)
- PLA2G4A (phospholipase A2 group IVA)
- PLA2G2F (phospholipase A2 group IIF)
- LYPLA1 (lysophospholipase 1)
- PITPNM1 (phosphatidylinositol transfer protein membrane associated 1)
- PITPNA (phosphatidylinositol transfer protein alpha)
- PLA2G4F (phospholipase A2 group IVF)
- PNPLA6 (patatin like domain 6, lysophospholipase)
- PLA2G2A (phospholipase A2 group IIA)
- CLC (Charcot-Leyden crystal galectin)
- ATP8B1 (ATPase phospholipid transporting 8B1)
- PLCD3 (phospholipase C delta 3)
- PLA2G4D (phospholipase A2 group IVD)
- PLA2G5 (phospholipase A2 group V)
- PLA2G10 (phospholipase A2 group X)
- CHPT1 (choline phosphotransferase 1)
- ATP8B2 (ATPase phospholipid transporting 8B2)
- PITPNB (phosphatidylinositol transfer protein beta)
- PLTP (phospholipid transfer protein)
- CEPT1 (choline/ethanolamine phosphotransferase 1)
- ABCB4 (ATP binding cassette subfamily B member 4)
- ATP10D (ATPase phospholipid transporting 10D (putative))
- PCYT1B (phosphate cytidylyltransferase 1B, choline)
- PLD6 (phospholipase D family member 6)
- PTDSS1 (phosphatidylserine synthase 1)
- PCYT1A (phosphate cytidylyltransferase 1A, choline)
- ATP8B4 (ATPase phospholipid transporting 8B4 (putative))

Gene set: PC(15:0/20:2(11Z,14Z))
Link: http://www.hmdb.ca/metabolites/HMDB07946
